Transcription factor: Nr1h2 (nuclear receptor subfamily 1, group H, member 2)
Species: Mus musculus
Database: TFLink, small-scale evidence

Targets (5):
- Csrp1 (cysteine and glycine-rich protein 1): inferred by curator [TRRUST]; PMID 17110595, 29087512
- Arg2 (arginase type II): inferred by curator [TRRUST]; PMID 29087512, 16943198
- Fasn (fatty acid synthase): chromatin immunoprecipitation assay, inferred by curator [GTRD, TRRUST]; PMID 29087512, 27924024, 17522048
- Nos2 (nitric oxide synthase 2, inducible): inferred by curator [TRRUST]; PMID 29087512, 16943198
- Nanos2 (nanos C2HC-type zinc finger 2): inferred by curator [TRRUST]; PMID 29087512, 16943198
